# autosomal recessive intellectual developmental disorder 65

Organism: Xenopus laevis
Source: Alliance of Genome Resources disease annotations
Evidence codes: IEA electronic annotation

An autosomal recessive intellectual developmental disorder that has material basis in homozygous or compound heterozygous mutation in the KDM5B gene on chromosome 1q32.

Associated genes (2):
- kdm5b.S (lysine demethylase 5B S homeolog): implicated via orthology, IEA based on KDM5B (Hsa)
- kdm5b.L (lysine demethylase 5B L homeolog): implicated via orthology, IEA based on KDM5B (Hsa)

Identifier: DOID:0081226
Synonyms: INTELLECTUAL DISABILITY, AUTOSOMAL RECESSIVE 65; KDM5B-related condition; KDM5B-RELATED DISORDERS; Mental Retardation, Autosomal Recessive 65; MRT65
Parent terms: is a autosomal recessive intellectual developmental disorder
